helper T cell diapedesis
Rattus norvegicus, Gene Ontology annotations

The passage of a helper T cell between the tight junctions of endothelial cells lining blood vessels, typically the fourth and final step of cellular extravasation.

Identifier: GO:0035685
Synonyms: helper T-cell diapedesis; T-helper cell diapedesis
Parent terms: is a diapedesis; is a T cell migration; part of helper T cell extravasation
Child terms with annotated genes: T-helper 1 cell diapedesis (1)
Aspect: biological process
Evidence codes: ISO sequence orthology

Genes annotated directly (2):
- Crk (CRK proto-oncogene, adaptor protein): acts upstream of or within, ISO
- Crkl (CRK like proto-oncogene, adaptor protein): acts upstream of or within, ISO

Further genes annotated to more specific terms (1):
- Ccl5 (C-C motif chemokine ligand 5)
